microRNA set: gap junction channel activity involved in atrial cardiac muscle cell-AV node cell electrical coupling (GO:0086076)
Species: Mus musculus
Database: miEAA, GO Annotations indirect mature

microRNAs (10):
mmu-miR-144-3p mmu-miR-16-1-3p mmu-miR-466f-3p mmu-miR-466q mmu-miR-467f mmu-miR-503-3p mmu-miR-669c-3p mmu-miR-672-3p mmu-miR-7212-3p mmu-miR-8118
